Compound: WAY-646506
Species: Homo sapiens
Database: Probes & Drugs

Targets (6):
- RAB9A (RAB9A, member RAS oncogene family): biochemical pActivity 5.35
- GAA (alpha glucosidase): biochemical pActivity 4.3
- TP53 (tumor protein p53): biochemical pActivity 5.2
- AMPC: biochemical pActivity 4.25
- LMNA (lamin A/C): biochemical pActivity 4.95
- NPC1 (NPC intracellular cholesterol transporter 1): biochemical pActivity 5.45
